Organism: Mus musculus
Source: Rat Genome Database disease ontology annotations
Evidence codes: IAGP association of genotype and phenotype; ISO sequence orthology

Genes annotated directly (2):
- Pde4d (phosphodiesterase 4D, cAMP specific): ISO from CTD
- Prkar1a (protein kinase, cAMP dependent regulatory, type I, alpha): IAGP from MouseDO; ISO from CTD PMID:27825928

Disease: acrodysostosis
A dysostosis that results in shortening of interphalangeal joints located in hand or located in foot along with mental deficiency.
Identifier: DOID:14669
Synonyms: acrodysplasia; Arkless-Graham syndrome; Maroteaux-Malamut syndrome; nasal hypoplasia-peripheral dysostosis-mental retardation syndrome; peripheral dysostosis; peripheral dysostosis-nasal hypoplasia-mental retardation (PNM) syndrome
Parent terms: is a intellectual disability; is a dysostosis; is a osteochondrodysplasia
Child terms with annotated genes: Acrodysostosis 1, with or without Hormone Resistance (1); Acrodysostosis 2, with or without Hormone Resistance (1)
